# glutamine degradation I

Organism: Saccharomyces cerevisiae
Source: YeastCyc, ConsensusPathDB

Genes (2):
SNO1, SNZ1
